Gene list: spleen hypoplasia
Species: Mus musculus (genes given as human orthologs)
Database: Harmonizome dataset MPO Gene-Phenotype Associations
Link: http://www.informatics.jax.org/searches/Phat.cgi?id=MP:0000694
Set type: phenotype
Association: gene-phenotype associations from phenotyping studies of knockout mice
Measurement: association by various assays depending on phenotype

Genes (104):
ABL1, AHR, AKAP13, AMER1, ARHGAP1, ARID5B, ASB1, BACH2, BAG3, BAG4, BCL6, BLNK, BRCA2, BTK, CACYBP, CCDC39, CD3G, CDK6, CDKN1B, CEP290, CFC1, CIROZ, COL10A1, CYS1, DAW1,
DCLRE1C, DNAH11, DNAI1, DOCK2, ELAVL1, ERCC1, ESR2, EWSR1, FGF23, FGF7, FIG4, FLT3LG, FOXN1, GIMAP1-GIMAP5, GON4L, HAX1, HOXA9, HOXB4, IFNGR1, IGF2BP1, IGKC, IGLL1, IL2RG, IL31RA, IL7,
IL7R, INVS, JAK3, JARID2, KAT6A, KIT, KLHL6, KLRK1, KMT2E, LBR, LYN, MDM2, MSI2, MYBL1, MYC, NEDD9, NFAT5, NFKB2, NHEJ1, NKX2-5, NLK, NODAL, ODAD2, ODAD3, PCLAF,
PFDN1, PIK3AP1, PIK3CD, PIKFYVE, PITX2, POU2AF1, PRKDC, RAG1, RAG2, RASSF2, RASSF5, RHOH, RRAS2, SERPINI2, SGPL1, SIAE, SIRT6, SMAD3, SP4, TBC1D32, TK1, TNFSF13B, TP53, TRAF3, TRAT1,
XRCC5, XRCC6, ZFPM1, ZIC3
